Organism: Homo sapiens
Source: RegNetwork

Targets (11):
- XPC (XPC complex subunit, DNA damage recognition and repair factor)
- SOD2 (superoxide dismutase 2)
- ABL1 (ABL proto-oncogene 1, non-receptor tyrosine kinase)
- DDB1 (damage specific DNA binding protein 1)
- USP40 (ubiquitin specific peptidase 40)
- E2F1 (E2F transcription factor 1)
- XPA (XPA, DNA damage recognition and repair factor)
- BCL2 (BCL2 apoptosis regulator)
- CUL4B (cullin 4B)
- CUL4A (cullin 4A)
- HDAC1 (histone deacetylase 1)

Regulator: DDB2 (damage specific DNA binding protein 2)
